Structure: superficial cell layer of ventral pelvic urethra of female
Species: Mus musculus
Database: Alliance of Genome Resources curated wild-type expression
Identifier: EMAPA:32291
Parent terms: part of epithelium of ventral pelvic urethra of female; part of superficial cell layer of pelvic urethra of female
Aspect: anatomical structure

Genes expressed here (23):
- Amhr2 (anti-Mullerian hormone type 2 receptor): (TS25, RNA in situ) PMID:21905163; (TS25, RNA in situ)
- Cdh1 (cadherin 1): (TS25, RNA in situ) PMID:21905163; (TS25, RNA in situ)
- Dnmt1 (DNA methyltransferase 1): (TS23, RNA in situ)
- Dnmt3a (DNA methyltransferase 3A): (TS23, RNA in situ)
- Dnmt3b (DNA methyltransferase 3B): (TS23, RNA in situ); (TS24, RNA in situ)
- Esrrg (estrogen-related receptor gamma): (TS25, RNA in situ)
- Fzd7 (frizzled class receptor 7): (TS25, RNA in situ)
- Kdm1a (lysine (K)-specific demethylase 1A): (TS27, RNA in situ); (TS24, RNA in situ); 1 more
- Krt20 (keratin 20): (TS25, RNA in situ) PMID:21905163; (TS25, RNA in situ)
- Krt7 (keratin 7): (TS25, RNA in situ); (TS25, RNA in situ) PMID:21905163
- Lrp5 (low density lipoprotein receptor-related protein 5): (TS25, RNA in situ); (TS25, RNA in situ) PMID:21905163
- Lrp6 (low density lipoprotein receptor-related protein 6): (TS25, RNA in situ) PMID:21905163
- Mbd2 (methyl-CpG binding domain protein 2): (TS26, RNA in situ); (TS24, RNA in situ); 2 more
- Sema3c (sema domain, immunoglobulin domain (Ig), short basic domain, secreted, (semaphorin) 3C): (TS25, RNA in situ)
- Snai3 (snail family zinc finger 3): (TS25, RNA in situ); (TS25, RNA in situ) PMID:21905163
- Sprr1a (small proline-rich protein 1A): (TS25, RNA in situ); (TS25, RNA in situ) PMID:21905163
- Tmprss2 (transmembrane protease, serine 2): (TS25, RNA in situ) PMID:21905163
- Upk1b (uroplakin 1B): (TS25, RNA in situ); (TS25, RNA in situ) PMID:21905163
- Upk3a (uroplakin 3A): (TS25, RNA in situ); (TS25, RNA in situ) PMID:21905163
- Wnt16 (WNT family member 16): (TS25, RNA in situ)
- Wnt2b (wingless-type MMTV integration siteWNT): (TS25, RNA in situ)
- Wnt4 (WNT family member 4): (TS25, RNA in situ)
- Wnt7b (WNT family member 7B): (TS25, RNA in situ)
